Organism: Mus musculus
Source: miEAA, miRWalk GO mature

microRNAs (49):
- mmu-let-7b-5p
- mmu-miR-122-5p
- mmu-miR-124-3p
- mmu-miR-125b-5p
- mmu-miR-136-5p
- mmu-miR-149-5p
- mmu-miR-150-5p
- mmu-miR-15a-5p
- mmu-miR-16-5p
- mmu-miR-17-5p
- mmu-miR-181a-5p
- mmu-miR-18a-5p
- mmu-miR-199a-5p
- mmu-miR-19b-3p
- mmu-miR-200a-3p
- mmu-miR-200b-3p
- mmu-miR-200c-3p
- mmu-miR-205-5p
- mmu-miR-206-3p
- mmu-miR-20a-5p
- mmu-miR-20b-5p
- mmu-miR-214-3p
- mmu-miR-216a-5p
- mmu-miR-217-5p
- mmu-miR-219a-5p
- mmu-miR-21a-5p
- mmu-miR-223-3p
- mmu-miR-23b-3p
- mmu-miR-24-3p
- mmu-miR-26a-5p
- mmu-miR-297a-5p
- mmu-miR-301b-3p
- mmu-miR-30a-5p
- mmu-miR-30b-5p
- mmu-miR-30c-5p
- mmu-miR-30d-5p
- mmu-miR-30e-5p
- mmu-miR-324-3p
- mmu-miR-340-5p
- mmu-miR-34b-5p
- mmu-miR-362-5p
- mmu-miR-425-5p
- mmu-miR-429-3p
- mmu-miR-486a-5p
- mmu-miR-541-5p
- mmu-miR-758-3p
- mmu-miR-7b-5p
- mmu-miR-9-5p
- mmu-miR-93-5p

microRNA set: GO0016477 cell migration
